Gene set: TG(22:5(4Z,7Z,10Z,13Z,16Z)/16:0/18:3(9Z,12Z,15Z))
Species: Homo sapiens
Database: Harmonizome dataset HMDB Metabolites of Enzymes
Link: http://www.hmdb.ca/metabolites/HMDB54926
Set type: metabolite
Association: protein-metabolite associations by manual literature curation
Measurement: association by literature curation

Genes (34):
- DGAT2 (diacylglycerol O-acyltransferase 2)
- CETP (cholesteryl ester transfer protein)
- LIPC (lipase C, hepatic type)
- APOE (apolipoprotein E)
- PNLIPRP1 (pancreatic lipase related protein 1)
- CPT1A (carnitine palmitoyltransferase 1A)
- LPL (lipoprotein lipase)
- LIPG (lipase G, endothelial type)
- MOGAT3 (monoacylglycerol O-acyltransferase 3)
- APOA1 (apolipoprotein A1)
- CD36 (CD36 molecule (CD36 blood group))
- APOC3 (apolipoprotein C3)
- APOA4 (apolipoprotein A4)
- PNLIP (pancreatic lipase)
- MGLL (monoglyceride lipase)
- MTTP (microsomal triglyceride transfer protein)
- CEL (carboxyl ester lipase)
- P4HB (prolyl 4-hydroxylase subunit beta)
- APOB (apolipoprotein B)
- PNPLA3 (patatin like domain 3, 1-acylglycerol-3-phosphate O-acyltransferase)
- PNPLA4 (patatin like domain 4, phospholipase and triacylglycerol lipase)
- LIPF (lipase F, gastric type)
- DGAT1 (diacylglycerol O-acyltransferase 1)
- LIPE (lipase E, hormone sensitive type)
- MOGAT1 (monoacylglycerol O-acyltransferase 1)
- MOGAT2 (monoacylglycerol O-acyltransferase 2)
- CPT1B (carnitine palmitoyltransferase 1B)
- APOA5 (apolipoprotein A5)
- SLC27A1 (solute carrier family 27 member 1)
- CPT2 (carnitine palmitoyltransferase 2)
- PLB1 (phospholipase B1)
- PNLIPRP2 (pancreatic lipase related protein 2 (gene/pseudogene))
- LIPA (lipase A, lysosomal acid type)
- CES1 (carboxylesterase 1)
